# ENOXOLONE

Organism: Homo sapiens
Source: Probes & Drugs

Targets (20):
- AKR1B10 (aldo-keto reductase family 1 member B10): biochemical pActivity 5.31
- HSD11B1 (hydroxysteroid 11-beta dehydrogenase 1): inhibitor; biochemical pActivity 7.72; cellular pActivity 7.92
- GUSB (glucuronidase beta): biochemical pActivity 4.01
- HSD11B2 (hydroxysteroid 11-beta dehydrogenase 2): inhibitor; biochemical pActivity 8.92; cellular pActivity 8.89
- CES2 (carboxylesterase 2): biochemical pActivity 4.16
- MAPT (microtubule associated protein tau): biochemical pActivity 4.47
- PRKCH (protein kinase C eta): biochemical pActivity 6.6
- SLCO1B3 (solute carrier organic anion transporter family member 1B3): cellular pActivity 6.32
- LMNA (lamin A/C): biochemical pActivity 7.05
- PTPN6 (protein tyrosine phosphatase non-receptor type 6): biochemical pActivity 4.18
- FBXO3 (F-box protein 3): biochemical pActivity 4.7
- PYGM (glycogen phosphorylase, muscle associated): biochemical pActivity 4.18
- GLO1 (glyoxalase I): cellular pActivity 6.54
- FFP: biochemical pActivity 4.25
- UIDA: biochemical pActivity 4.92
- PTPN1 (protein tyrosine phosphatase non-receptor type 1): inhibitor; biochemical pActivity 4.67
- PTPN11 (protein tyrosine phosphatase non-receptor type 11): biochemical pActivity 5.02
- ALOX5 (arachidonate 5-lipoxygenase): cellular pActivity 4.61
- SLCO1B1 (solute carrier organic anion transporter family member 1B1): cellular pActivity 6.41
- CYP3A4 (cytochrome P450 family 3 subfamily A member 4): biochemical pActivity 4.8
